Compound: PD229732
Species: Homo sapiens
Database: Probes & Drugs

Targets (4):
- TP53 (tumor protein p53): biochemical pActivity 5.18
- MAPT (microtubule associated protein tau): biochemical pActivity 5.55
- THRB (thyroid hormone receptor beta): biochemical pActivity 8.55
- POLB (DNA polymerase beta): biochemical pActivity 4.35
